negative regulation of skeletal muscle tissue growth (GO:0048632)
Homo sapiens, miEAA, GO Annotations indirect mature

microRNAs (1):
hsa-miR-208b-5p
